abnormal myeloid dendritic cell number
Mus musculus (genes given as human orthologs), Harmonizome dataset MPO Gene-Phenotype Associations

anomaly in the number of phagocytic cells of the myeloid lineage that capture antigens in the periphery and then migrate to the lymphoid organs and secrete cytokines to initiate immune responses (Mammalian Phenotype Ontology, MP_0008120)

Link: http://www.informatics.jax.org/searches/Phat.cgi?id=MP:0008120
Set type: phenotype
Association: gene-phenotype associations from phenotyping studies of knockout mice
Measurement: association by various assays depending on phenotype

Genes (19):
- BATF3 (basic leucine zipper ATF-like transcription factor 3)
- CD207 (CD207 molecule)
- CLEC10A (C-type lectin domain containing 10A)
- CSF1 (colony stimulating factor 1)
- CSF1R (colony stimulating factor 1 receptor)
- FLT3LG (fms related receptor tyrosine kinase 3 ligand)
- GPR183 (G protein-coupled receptor 183)
- IL10 (interleukin 10)
- IL2RG (interleukin 2 receptor subunit gamma)
- IL34 (interleukin 34)
- ITGB6 (integrin subunit beta 6)
- JAK3 (Janus kinase 3)
- NFKB1 (nuclear factor kappa B subunit 1)
- NFKB2 (nuclear factor kappa B subunit 2)
- RUNX3 (RUNX family transcription factor 3)
- SPPL2A (signal peptide peptidase like 2A)
- STK4 (serine/threonine kinase 4)
- TGFB1 (transforming growth factor beta 1)
- TNFSF11 (TNF superfamily member 11)
